Gene list: protein localization to membrane
Species: Homo sapiens
Database: Harmonizome dataset GO Biological Process Annotations 2025
Description: A process in which a protein is transported to, or maintained in, a specific location in a membrane. (Gene Ontology, GO_0072657)
Link: http://amigo.geneontology.org/amigo/term/GO:0072657
Set type: biological process
Association: gene-biological process associations from curated gene annotations
Measurement: association by literature curation

Genes (200):
ITGAL, MRAP, SH3PXD2B, TM9SF3, FLNA, RAMP2, HYCC2, ARL5A, PACSIN1, EHD4, TMEM88, NRXN1, SYNE3, GPR158, ARL5B, ZDHHC3, THY1, PDZK1, ZDHHC7, PALS1, RAB38, WNK3, PACS1, RAB43, FGF13,
ARL5C, KCNIP3, KCNIP4, RRAGC, PIP5K1A, PKP3, TM9SF2, SCN3B, HSP90B1, ATP1B3, ROCK2, LAMTOR1, FRMPD1, ZDHHC4, TNFRSF1A, FYB2, MPP3, DVL1, ZDHHC2, RAB41, ARF6, RAB34, CRB3, FERMT2, ITGB1BP1,
ANK1, ROCK1, INPP5K, CAPN3, RAMP1, RELN, P2RY1, DLG1, EPB41L3, FZR1, EHD3, TMED2, RAPGEF6, EHD2, ANK3, MAP7, ZDHHC22, EFR3A, CACNB3, RRAGA, GAS6, ADIPOQ, RAB29, PRPH2, SLMAP,
SHANK3, CD81, RAB8A, NHERF1, EPHA2, PRKCI, BID, CAV1, ANO1, NUP54, TSPAN14, RAB6C, BRAF, RAPGEF2, SH3GLB1, F11R, TMEM147, WDR72, ZDHHC5, HYCC1, C2CD5, TESC, ZDHHC15, ACTN2, NRXN2,
NLGN2, FYB1, SMURF1, NHERF4, TRARG1, RFTN1, CAV3, TTC7B, RAB6A, MADCAM1, NHERF2, RABEP1, RAB13, LRP6, EZR, PRKCZ, GAK, STXBP1, ABHD17A, ZDHHC23, RAB10, TNF, NKD2, RAB11A, ITGA4,
ARL3, S100A10, JUP, TM9SF4, NUP155, RAMP3, PTCH1, CD53, AP3D1, NPC1, FLOT1, FCHO2, LRRC4, RAB6D, PIGW, IKBKB, SPTBN1, ATP1B1, RAP1A, ZFYVE27, SEC16A, AGRN, MAGI2, AP4M1, PKP2,
DPP6, NMT2, MYO5A, HGS, RDX, ANK2, RAB6B, ITGB7, MRAP2, ABCA12, TNIK, TSPAN15, TSPAN5, TMEM150A, WDR19, PICK1, FLOT2, MPP2, PACS2, DPP10, PIGR, PRAM1, ITGB2, CPE, CYP46A1,
TTC7A, KCNB2, DENND4C, SPTBN4, KCNB1, CLASP2, TM9SF1, EHD1, EFR3B, CACNB2, RAB11FIP3, SYCP2, PPIL2, HPS6, BSG, NLGN1, RAB32, LRRC7, PLEKHF1, PTN, TSPAN33, EMP2, RAP2A, SCRIB, NMT1
